Organism: Danio rerio
Source: Alliance of Genome Resources disease annotations
Evidence codes: IEA electronic annotation

Associated genes (1):
- dcdc2b (doublecortin domain containing 2B): implicated via orthology, IEA based on DCDC2 (Hsa)

Further genes annotated to more specific terms (19):
abcb4, cftr, dnase1, gnrhr2, krt18a.1, krt18a.2, krt18b, mhc2d8.45b1, mhc2dab, mhc2dbb, mhc2dcb, mhc2dgb, mir200b, tnfa, tnfb, vdra, vdrb, vegfaa, vegfab

Disease: sclerosing cholangitis
Chronic inflammatory disease of the BILIARY TRACT. It is characterized by fibrosis and hardening of the intrahepatic and extrahepatic biliary ductal systems leading to bile duct strictures, CHOLESTASIS, and eventual BILIARY CIRRHOSIS.
Identifier: DOID:14268
Synonyms: fibrosing cholangitis; ISOLATED NEONATAL SCLEROSING CHOLANGITIS; Sclerosing Cholangiitides; Sclerosing Cholangiitis; Sclerosing Cholangitides
Parent terms: is a cholangitis
Child terms with annotated genes: primary sclerosing cholangitis (19)
